Organism: Homo sapiens
Source: miEAA, NPInter mature

microRNAs (21):
- hsa-miR-665
- hsa-miR-654-3p
- hsa-miR-4317
- hsa-miR-491-3p
- hsa-miR-184
- hsa-miR-611
- hsa-miR-449a
- hsa-miR-3126-3p
- hsa-miR-149-3p
- hsa-miR-541-3p
- hsa-miR-668-3p
- hsa-miR-532-3p
- hsa-miR-6504-3p
- hsa-miR-3064-3p
- hsa-miR-760
- hsa-miR-217-5p
- hsa-miR-551a
- hsa-miR-1911-3p
- hsa-miR-670-5p
- hsa-miR-132-3p
- hsa-miR-449b-3p

microRNA set: INO80E
